# GO0032211 negative regulation of telomere maintenance via telomerase

Organism: Homo sapiens
Source: miEAA, miRWalk GO mature

microRNAs (7):
hsa-let-7e-5p, hsa-miR-24-3p, hsa-miR-26b-5p, hsa-miR-335-5p, hsa-miR-346, hsa-miR-378a-3p, hsa-miR-423-3p
